resistance to chemicals: decreased (valerylsalicylic acid)
Saccharomyces cerevisiae S288C, Saccharomyces Genome Database phenotype annotations

Parent terms: is a resistance to chemicals: decreased

Genes whose perturbation gives this phenotype (1):
- IRC8 (Irc8p): null, large-scale survey PMID:10407277
